GO term: adenylate cyclase-activating G protein-coupled receptor signaling pathway
Species: Dictyostelium discoideum
Database: Gene Ontology annotations
Description: A G protein-coupled receptor signaling pathway in which the signal is transmitted via the activation of adenylyl cyclase activity which results in an increase in the intracellular concentration of cyclic AMP (cAMP). This pathway is negatively regulated by phosphodiesterase, which cleaves cAMP and terminates the signaling.
Identifier: GO:0007189
Synonyms: adenylate cyclase-activating GPCR signaling pathway; G protein signaling, adenylate cyclase activating pathway; G protein signaling, adenylyl cyclase activating pathway; G protein signalling, adenylate cyclase activating pathway; G protein signalling, adenylyl cyclase activating pathway; G-protein signaling, adenylate cyclase activating pathway
Parent terms: is a adenylate cyclase-modulating G protein-coupled receptor signaling pathway
Child terms with annotated genes: adenylate cyclase-activating G protein-coupled cAMP receptor signaling pathway (38)
Aspect: biological process
Evidence codes: IBA biological aspect of ancestor; IMP mutant phenotype

Genes annotated directly (3):
- acaA (adenylate cyclase): acts upstream of or within, IMP PMID:1348970 | involved in, IBA
- gpaB (G-protein subunit alpha 2): involved in, IMP PMID:15715993
- rckA (RGS domain-containing protein): involved in, IMP PMID:12686622

Genes annotated directly: involved in, IBA (19):
- carA-1 (G-protein-coupled receptor)
- carA-2 (G-protein-coupled receptor)
- carB (G-protein-coupled receptor)
- carC (G-protein-coupled receptor)
- carD (G-protein-coupled receptor)
- crlA (G-protein-coupled receptor family protein)
- crlB (G-protein-coupled receptor family protein)
- crlC (G-protein-coupled receptor family protein)
- crlD (G-protein-coupled receptor family protein)
- crlE (G-protein-coupled receptor family protein)
- crlF (G-protein-coupled receptor family protein)
- crlG (G-protein-coupled receptor family protein)
- DDB_G0283015 (hypothetical protein)
- DDB_G0284029 (PKA family protein kinase)
- pdeD (beta-lactamase domain-containing protein)
- pdeE (beta-lactamase domain-containing protein)
- pkaC (PKA family protein kinase)
- pkaD (PKA family protein kinase)
- pkaR (protein kinase A regulatory subunit)

Further genes annotated to more specific terms (32):
adprt1A cafA cpiA ctnA ctxA ctxB DDB_G0277115 DDB_G0288147 DG1106 dhkA dhkK dia2 dscE erkB fttB gbfA gpaA gpbA gskA gtaC gtaM hd ifkA lis1 mfeA
mlkA pspA rasD srfB torA yakA zakA
